CellMarker Augmented 2021
Organism: Homo sapiens
Source: Enrichr
Each entry lists marker genes of a cell type.

PTPRC, SELL, CD27, CCR7, IL7R (Naive T cell:Undefined)
FCGR3A, FCGR3B, KLRK1, NCAM1, NCR1, KLRD1, FASLG (Natural Killer cell:Adipose Tissue)
FCGR3A, FCGR3B, NCAM1, CD3G, CD3E, CD3D (Natural Killer cell:Ascites)
FCGR3A, FCGR3B, NCAM1, CD3G, CD3E, CD3D (Natural Killer cell:Uterus)
OCLN, NOTCH1, SOX2, CDH1, NES, HES1, HES3 (Neuroepithelial cell:Undefined)
CA12, KRT19, FOXF1, PTN, PAX1, CD24 (Nucleus Pulposus cell:Nucleus Pulposus)
CLDN11, MOG, OLIG1, OLIG2, MBP, OLIG3, SOX10 (Oligodendrocyte:Undefined)
CALCR, TNFRSF11A, NCAM1, CTSK, CD40LG, THNSL2, RUNX2 (Osteoclast:Bone)
GJC1, ALCAM, SGCA, RAB9B, PART1, PTGES3L, MEIS3 (PROM1Low Progenitor cell:Large Intestine)
FOXA2, SOX17, PDX1, PAX6, F3, NKX6-1, NEUROD1 (Pancreatic Endoderm cell:Undefined)
H6PD, FGD5, ANXA1, CFH, FKBP14, HBB, KERA (Parietal Progenitor cell:Stomach)
NGFR, PTPRC, MCAM, PECAM1, CSPG4, ENG, CD34 (Pericyte:Adipose Tissue)
PDGFRB, PDGFRA, MCAM, CSPG4, ALPG (Pericyte:Muscle)
PRRT2, RCVRN, CRX, RHO, NES, PRPH, RPE65 (Photoreceptor cell:Retina)
KIT, SDC1, TNFRSF17, LY9, ICAM1, LAIR1 (Plasma cell:Bone Marrow)
KIT, CD19, SDC1, CD27, CD38 (Plasma cell:Peripheral Blood)
NRP1, CLEC4C, TNFRSF21, IL3RA, FCER1A, LILRB4, LILRA4 (Plasmacytoid Dendritic cell:Bone Marrow)
NRP1, CLEC4C, CXCR3, IRF8, JCHAIN (Plasmacytoid Dendritic cell:Kidney)
KIRREL2, DACH2, RFPL1, WFIKKN1, CAMK2A, KREMEN2, RSPO1, DSC1 (Primitive Vesicle cell:Fetal Kidney)
ITGB1, EPCAM, ITGA6, CD24, CD44, TP63 (Progenitor cell:Breast)
KRT19, NCAM1, AFP, KRT7, DLK1, PROM1 (Progenitor cell:Liver)
CD4, IL2RA, ITGA4, TNFRSF18, IL7R, LRRC32 (Regulatory T (Treg) cell:Blood)
CD4, IL2RA, CCR6, CCR4, FOXP3 (Regulatory T (Treg) cell:Bone Marrow)
IL32, TRA, TRBC2, TNFRSF18, CTLA4, CD3D, FOXP3 (Regulatory T (Treg) cell:Kidney)
NRP1, NT5E, IL10, LAG3, ITGA2, IKZF2, FOXP3 (Regulatory T (Treg) cell:Skin)
TAF1, HOXB5, PRKCA, NGF, POU4F2 (Retinal Ganglion cell:Undefined)
GAP43, NCAM1, S100A1, MPZ, MBP, GFAP (Schwann cell:Undefined)
KRT18, VIM, CLU, SOX9, AMH (Sertoli cell:Testis)
ACTA2, CDH5, CNN1, HRH2, HEXIM1, CALD1, TAGLN, MLNR (Smooth Muscle cell:Heart)
NR6A1, ITGB1, SYCE3, KIT, SOHLH2, SYCP3, SSX3 (Spermatogonium:Testis)
NT5E, PTPRC, MCAM, IBSP, ENG, THY1, CD34, RUNX2 (Stem cell:Bone)
SOX1, SOX2, NES, PAX6, LGR5 (Stem cell:Brain)
NT5E, ALCAM, MCAM, CD9, ENG, THY1, POU5F1, CD44 (Stem cell:Cartilage)
ITGB1, NT5E, ENG, THY1, CD44 (Stem cell:Deciduous Tooth)
KRT19, CTNNB1, KRT15, LRIG1, SOX9, LGR5, CD200 (Stem cell:Hair Follicle)
SALL4, NANOG, POU5F1, PROM1, LGR5 (Stem cell:Ovary)
ALCAM, CASP3, TACSTD2, PROM1, CD44 (Stem cell:Prostate)
SOX2, SALL4, NES, NANOG, POU5F1 (Stem cell:Testis)
NT5E, GREM1, ENG, THY1, CD44 (Stromal cell:Adipose Tissue)
CD4, SELL, CD3G, CD3E, CD3D (T Helper cell:Peripheral Blood)
